PMC4431733-pone.0126670.s001.docx-0-ABL2 ABL2
Homo sapiens, Enrichr library Rummagene kinases

Study: PMC4431733
Set type: gene sets mined from supplementary tables of open-access papers
Resource: https://rummagene.com/

Genes (169):
CTDP1, CCND2, GNAS, TRIM24, MAP4K4, CFAP47, RFC4, ITPA, PAK3, MYH11, STAT3, KISS1, IGFBP7, SPRY1, AKT2, RPTOR, TUBD1, ADAMTS18, PIK3R3, IGF2, LAMC1, USP6NL, HOXD13, MAST4, MGA,
NFKB1, TAF15, ROCK1, USP24, ARHGAP6, UBR5, CES3, SGK1, BNIP3, PPM1D, LRRC7, MYBL1, FN1, CDKN2D, HIP1, FBXO32, TNFRSF10C, HDLBP, FOXP4, ATM, WRN, SOX10, PRKDC, FHIT, LYN,
BMF, TCF12, TNFRSF10B, NCDN, BRIP1, ZNF333, CD22, SNAI2, DUSP10, FANCG, FPGT-TNNI3K, POLL, ADORA2B, EPHA7, OR8G1, GRIN2A, PTGS2, HSPA2, BID, TNFRSF10D, LINC02210-CRHR1, DDX11L8, MTM1, RPS6KA1, MS4A1,
ERCC6, SMAD7, PRDM16, GATA1, INHBA, ZC3H12B, PLCH1, EGLN1, PRKCD, IRAK2, DDX12P, TERT, FGF2, RIF1, TNNI3K, PTPRD, LDHB, TRRAP, GSK3A, ZNF136, EWSR1, CBLB, PHF14, ESR2, MDM4,
ERBB2, MMP16, NRBP1, SUFU, IKZF3, HES5, EP400, DLC1, E2F1, CMAS, BAK1, PTPN14, STKLD1, CDK12, FZD10, PERP, GUCY2F, PIK3C2G, XRCC1, PYGO2, CD8A, APOB, PRKACA, PARP2, CRHR1,
NIPBL, CDC7, WNK2, CHRNA3, DCLRE1C, NEK11, ANAPC5, DDX11, ADGRL1, TICAM2, ITGA10, SDHD, BCL10, NUAK2, REG4, MAPK8IP3, RB1, MAP1LC3A, KDM5A, VEPH1, ATG10, CDK9, TNFRSF10A, CYP3A5, JAK2,
PCGF2, SLC2A4, RAF1, TGFB3, AXIN1, MAP3K1, PDGFRL, DNMT3A, PLAG1, RARA, SIRT6, TRAF1, BCL2L2, AMER1, MKRN3, KNL1, TMEFF2, CCKAR, STK32B
